microRNA set: Uba1y
Species: Mus musculus
Database: miEAA, miRTarBase mature

microRNAs (13):
- mmu-miR-92a-3p
- mmu-miR-669d-5p
- mmu-miR-25-3p
- mmu-miR-1251-5p
- mmu-miR-32-5p
- mmu-miR-5121
- mmu-miR-363-3p
- mmu-miR-92b-3p
- mmu-miR-599
- mmu-miR-144-3p
- mmu-miR-592-5p
- mmu-miR-367-3p
- mmu-miR-3058-5p
